microRNA set: Cell Cycle
Species: Homo sapiens
Database: miEAA, miRPathDB Reactome mature

microRNAs (114):
hsa-let-7a-5p, hsa-let-7b-5p, hsa-let-7e-5p, hsa-miR-1-3p, hsa-miR-100-5p, hsa-miR-103a-3p, hsa-miR-107, hsa-miR-1180-3p, hsa-miR-1200, hsa-miR-1255a, hsa-miR-1255b-5p, hsa-miR-125a-5p, hsa-miR-125b-5p, hsa-miR-1276, hsa-miR-1293, hsa-miR-138-5p, hsa-miR-146a-3p, hsa-miR-148a-3p, hsa-miR-149-5p, hsa-miR-15a-5p, hsa-miR-15b-5p, hsa-miR-16-5p, hsa-miR-17-3p, hsa-miR-17-5p, hsa-miR-182-5p,
hsa-miR-185-5p, hsa-miR-186-5p, hsa-miR-18a-3p, hsa-miR-192-5p, hsa-miR-193b-3p, hsa-miR-195-5p, hsa-miR-196a-5p, hsa-miR-196b-5p, hsa-miR-200c-5p, hsa-miR-203a-3p, hsa-miR-203a-5p, hsa-miR-205-5p, hsa-miR-208a-3p, hsa-miR-208b-3p, hsa-miR-20a-5p, hsa-miR-212-3p, hsa-miR-215-5p, hsa-miR-216b-5p, hsa-miR-22-3p, hsa-miR-221-3p, hsa-miR-222-3p, hsa-miR-24-3p, hsa-miR-26a-5p, hsa-miR-296-3p, hsa-miR-30a-3p,
hsa-miR-30c-5p, hsa-miR-30e-3p, hsa-miR-31-5p, hsa-miR-3148, hsa-miR-3157-5p, hsa-miR-323a-3p, hsa-miR-324-5p, hsa-miR-33a-3p, hsa-miR-34a-5p, hsa-miR-363-5p, hsa-miR-365a-3p, hsa-miR-371b-3p, hsa-miR-378a-3p, hsa-miR-3940-5p, hsa-miR-423-3p, hsa-miR-424-5p, hsa-miR-425-5p, hsa-miR-4324, hsa-miR-4465, hsa-miR-4483, hsa-miR-4507, hsa-miR-451a, hsa-miR-4524a-5p, hsa-miR-4524b-5p, hsa-miR-4649-5p,
hsa-miR-4718, hsa-miR-4766-5p, hsa-miR-484, hsa-miR-497-5p, hsa-miR-5003-5p, hsa-miR-503-5p, hsa-miR-544b, hsa-miR-550a-3p, hsa-miR-5693, hsa-miR-585-3p, hsa-miR-615-3p, hsa-miR-624-5p, hsa-miR-646, hsa-miR-6505-5p, hsa-miR-651-3p, hsa-miR-652-3p, hsa-miR-653-5p, hsa-miR-6729-5p, hsa-miR-6745, hsa-miR-6748-5p, hsa-miR-6756-5p, hsa-miR-6766-5p, hsa-miR-6802-5p, hsa-miR-6822-3p, hsa-miR-6839-3p,
hsa-miR-6888-5p, hsa-miR-708-5p, hsa-miR-760, hsa-miR-8057, hsa-miR-877-5p, hsa-miR-885-5p, hsa-miR-92a-1-5p, hsa-miR-92a-3p, hsa-miR-93-5p, hsa-miR-95-3p, hsa-miR-96-5p, hsa-miR-98-5p, hsa-miR-99a-5p, hsa-miR-99b-3p
